Organism: Rattus norvegicus (genes given as human orthologs)
Source: Harmonizome dataset MoTrPAC Rat Endurance Exercise Training
Set type: tissue sample
Association: gene-tissue sample association by differential expression of gene across tissue samples
Measurement: gene expression by RNA-seq

High expression (44):
PLB1 TMIGD1 OSR2 MAP3K7 GCG TMEM117 MAB21L4 MLKL AVPI1 APOA1 TLDC2 CNDP1 SLC25A29 CMAHP TRPM6 REG4 CIART SLC51B MAPK13 VPS37A SMPD2 RUNDC3B BCAS1 SCIN ZFAND6
FAM151A GJB3 ABCB4 NEK6 ATG9B CST6 DCST1 DNAJB3P NTS SLC5A1 SLC39A8 SLC25A28 CXCL11 ANXA13 CLDN23 ENPP7 APOB BCL2L15 PCK1

Low expression (37):
- TACR1 (tachykinin receptor 1)
- PRNP (prion protein (Kanno blood group))
- LGI2 (leucine rich repeat LGI family member 2)
- TNFRSF17 (TNF receptor superfamily member 17)
- LRCH1 (leucine rich repeats and calponin homology domain containing 1)
- MZB1 (marginal zone B and B1 cell specific protein)
- JCHAIN (joining chain of multimeric IgA and IgM)
- IGHM (immunoglobulin heavy constant mu)
- ABCB11 (ATP binding cassette subfamily B member 11)
- ATP1B3 (ATPase Na+/K+ transporting subunit beta 3)
- TMEM164 (transmembrane protein 164)
- SLC2A8 (solute carrier family 2 member 8)
- TP53INP1 (tumor protein p53 inducible nuclear protein 1)
- TRIL (TLR4 interactor with leucine rich repeats)
- GALNS (galactosamine (N-acetyl)-6-sulfatase)
- CCDC57 (coiled-coil domain containing 57)
- DPEP2 (dipeptidase 2)
- SLC66A3 (solute carrier family 66 member 3)
- CD93 (CD93 molecule)
- SLC8B1 (solute carrier family 8 member B1)
- NOTCH2 (notch receptor 2)
- GCSAM (germinal center associated signaling and motility)
- PF4 (platelet factor 4)
- SERPINF1 (serpin family F member 1)
- POU2AF1 (POU class 2 homeobox associating factor 1)
- SLC15A3 (solute carrier family 15 member 3)
- GSTA1 (glutathione S-transferase alpha 1)
- ABLIM3 (actin binding LIM protein family member 3)
- THBD (thrombomodulin)
- IL1A (interleukin 1 alpha)
- FBLN5 (fibulin 5)
- MMP14 (matrix metallopeptidase 14)
- ICAM2 (intercellular adhesion molecule 2)
- CRTC1 (CREB regulated transcription coactivator 1)
- ELOVL5 (ELOVL fatty acid elongase 5)
- HSPA4L (heat shock protein family A (Hsp70) member 4 like)
- IGSF10 (immunoglobulin superfamily member 10)

Gene list: t67-small-intestine_female_1w
rat tissue sample identified by [tissue]_[sex]_[age in weeks] (Molecular Transducers of Physical Activity Consortium)
